timolol
Homo sapiens, DSigDB

Evidence: PubChem bioassay activity

Targets (1):
- CYP2D6 (cytochrome P450 family 2 subfamily D member 6 (gene/pseudogene)): Potency 12.5893 uM; Potency 31.6228 uM
